establishment of cell polarity (GO:0030010)
Drosophila melanogaster, FlyEnrichr library GO Biological Process GeneRIF Predicted zscore

Set type: genes predicted for the term from their co-expression with genes already linked to it

Genes (11):
- Cbp80 (cap binding protein 80)
- Chro (Chromator)
- CtBP (C-terminal Binding Protein)
- egg (eggless)
- gro (groucho)
- Ino80 (INO80 complex subunit)
- mbt (mushroom bodies tiny)
- pnut (peanut)
- Prp40 (pre-mRNA processing factor 40)
- pzg (putzig)
- tgo (tango)
